Organism: Caenorhabditis elegans
Source: WormEnrichr library GO Molecular Function AutoRIF
Set type: genes linked to the term through PubMed papers that mention both

Genes (57):
alfa-1, unc-43, vps-35, casy-1, pop-1, ned-8, glr-1, cul-4, skp-1, rab-10, unc-11, mpk-1, mgl-1, snx-1, puf-9, F46C5.9, glc-3, mig-14, add-1, exp-1, lin-10, slo-1, vab-1, rme-8, kel-8,
glc-2, cul-3, lig-4, glr-2, cul-2, cfi-1, rab-8, rpm-1, gpb-2, mgl-3, ehbp-1, rab-6.1, grld-1, unc-108, ptl-1, glc-1, lat-1, sol-1, cand-1, unc-2, unc-86, cul-1, itr-1, bar-1, avr-14,
rab-6.2, mgl-2, pgp-1, unc-75, lin-23, nmr-1, ric-3

Gene set: glutamate receptor binding (GO:0035254)
